Wide cranial sutures
Homo sapiens, DisGeNET, all sources

UMLS: C0410935
Class: Finding

Score 0.1 to 0.3 (10):
COL1A1, CYP27B1, ALDH18A1, DCHS1, BANF1, FIG4, CRTAP, VAC14, FAT4, CYP2R1
